Mycobacterium Gordonae
Homo sapiens, Enrichr library Rare Diseases AutoRIF Gene Lists

Set type: genes associated with a disease
Resource: https://amp.pharm.mssm.edu/geneshot/

Genes (118):
ACE ADA AHR ANG APCS APP ARAF ARC ATM BAD BCR C2 C3 C5 CA2 CAPS CASP1 CCL2 CD14 CD4 CD40 CD68 CD80 CD86 CDC42
CFP CFTR CHIA CIC CIT CRP CXCR4 CYBB DHFR DST EMB ESX1 FAS FEV FOXP3 GAL GATA2 GCK GNLY HCK HP IDE IFNGR1 IFNGR2 IL10
IL12B IL12RB1 IL17C IL18 INHA INS IRF8 ISG15 KIT KY LAT LEPR LIPA MAG MAL MALL MARS1 MBP MIP MSC MYC MYD88 NLRP3 NOD2 NODAL
NOS2 NPS NTM NUCLEOLIN PAH PALM PGLS PIM2 PIP PNP POLE PTGS2 REL RELA REN RHO SCT SKI SLC11A1 SPR SPX SRC SRI SSB STAR
STAT1 STS TANK TAT TERT TG TGFB1 TLR2 TLR4 TNF TOP2A TST TUB TYR UBC UNG VAPB VIT
